Gene set: positive regulation of engulfment of apoptotic cell (GO:1901076)
Species: Caenorhabditis elegans
Database: WormEnrichr library GO Biological Process AutoRIF Predicted zscore
Set type: genes predicted for the term from their co-expression with genes already linked to it

Genes (200):
abts-3 acly-2 acs-13 acs-4 acy-2 amt-3 apt-9 B0546.3 bath-40 bris-1 C01F1.6 C03H5.6 C35E7.6 cab-1 car-1 cbd-1 cdka-1 ced-3 ceh-24 cest-19 cha-1 chc-1 ckr-2 clh-2 clp-4
cpg-1 cpna-5 cpx-2 crf-1 cye-1 cyld-1 dab-1 daf-37 daf-5 dagl-2 dgk-4 dgk-5 DH11.5 dkf-2 dmsr-8 dop-2 dop-5 drn-1 eat-4 eat-6 efr-3 egg-1 egl-21 egl-3 egl-36
egl-4 ehs-1 exp-2 F10E7.9 F19C6.3 F28E10.1 F41H10.3 F45F2.10 F53C11.5 F53C3.5 F54C9.7 F54G2.1 F56C9.10 fbxa-152 fbxa-24 flp-1 fmil-1 frm-10 frpr-19 gar-2 gbb-2 gei-17 glb-25 glc-3 gldi-2
glr-3 gpb-1 gpcp-1 hipr-1 hum-1 ida-1 ikke-1 ilcr-1 inpp-5K ipla-2 itsn-1 jip-1 jnk-1 K02F2.5 kcnl-1 kcnl-3 kvs-3 lat-1 lgc-39 lgc-56 lgc-58 lin-23 lin-41 lin-45 lip-1
lron-5 lst-6 M01B12.4 M04F3.5 madd-4 max-2 mfsd-6 mgl-3 micu-3 mtm-6 nca-2 ncx-4 nep-11 nhl-2 nhr-6 npr-10 npr-16 npr-18 npr-2 nrsn-1 nrx-1 nsf-1 olrn-1 osm-1 parp-1
pcf-11 pde-1 pghm-1 pis-1 pitr-1 pkc-1 pll-1 pod-1 ppm-1.A prhg-1 ptc-1 puf-3 pup-2 pygl-1 qui-1 rab-3 rabx-5 rbf-1 ret-1 rgs-6 rimb-1 rskn-1 sbt-1 scav-2 scrm-1
seb-3 sel-5 sipa-1 skn-1 slfl-5 snet-1 sqv-5 srsy-2 sul-2 syd-1 T04A8.7 T04C9.1 T13A10.2 T19B4.5 T23B12.6 T24D1.3 T28B11.1 T28D6.5 tbc-8 trk-1 trp-2 twk-2 tyra-3 ubc-17 ubc-21
ubxn-3 unc-10 unc-108 unc-11 unc-14 unc-16 unc-18 unc-2 unc-25 unc-7 unc-79 vab-1 vps-35 wip-1 Y106G6G.2 Y41E3.7 Y50D7A.8 Y54G2A.26 Y55B1AR.2 Y59A8B.21 ZC266.1 ZC443.4 zfp-1 zig-5 ZK721.3
